lipomatosis
Homo sapiens, Rat Genome Database disease ontology annotations

A disorder characterized by the accumulation of encapsulated or unencapsulated tumor-like fatty tissue resembling LIPOMA.

Identifier: DOID:3153
Synonyms: lipomatoses
Parent terms: is a lipid metabolism disorder; is a skin disease
Child terms with annotated genes: Shwachman-Diamond syndrome (7); Pierpont syndrome (1); multiple symmetric lipomatosis (1); Encephalocraniocutaneous Lipomatosis (1)
Evidence codes: EXP inferred from experiment; IAGP association of genotype and phenotype

Genes annotated directly (2):
- PTEN (phosphatase and tensin homolog): EXP from CTD PMID:11748304
- CEL (carboxyl ester lipase): IAGP PMID:17259390

Further genes annotated to more specific terms (10):
- DNAJC21 (DnaJ heat shock protein family (Hsp40) member C21)
- EFL1 (elongation factor like GTPase 1)
- FGFR1 (fibroblast growth factor receptor 1)
- MFN2 (mitofusin 2)
- SBDS (SBDS ribosome maturation factor)
- SERPINI2 (serpin family I member 2)
- SRP19 (signal recognition particle 19)
- SRP54 (signal recognition particle 54)
- TBL1XR1 (TBL1X/Y related 1)
- WAC (WW domain containing adaptor with coiled-coil)
